# Proteasome complex

Organism: Homo sapiens
Source: Enrichr library Jensen COMPARTMENTS
Set type: proteins located in a subcellular compartment
Resource: http://compartments.jensenlab.org/

Genes (63):
DKFZP686D09174, PSMA1, SEM1, PSMA7, USP14, PSMD2, UBE3A, PSMD12, PSMD10, HSPB1, VCP, IDE, PSMC4, PSMA3, PSMF1, PSMA6, PSMD7, PSMC2, PSMD5, UBR1, ADRM1, PSMA5, PSMB11, RAD23B, PSMB8,
PSMG2, PSMB3, PSMB2, PSMA8, TXNL1, PSMC6, PSMA4, PSME1, PAAF1, PSMC5, PSMD13, WFS1, UBE3C, PSME2, PSME3, PSMB10, PSMA2, UCHL5, PSMD4, PSMB4, RAD23A, PSMD3, PSMC1, PSME4, PSMB5,
PSMB1, PSMD8, PSMD14, PSMD6, PSMD1, PSMB7, UBQLN1, PSMC3, PSMD11, PSMB9, PSMB6, PSMD9, ZFAND2A
